GO term: arginine metabolic process
Species: Rattus norvegicus
Database: Gene Ontology annotations
Description: The chemical reactions and pathways involving arginine, 2-amino-5-(carbamimidamido)pentanoic acid.
Identifier: GO:0006525
Synonyms: arginine metabolism
Parent terms: is a amino acid metabolic process; is a carboxylic acid metabolic process
Child terms with annotated genes: L-arginine biosynthetic process (4); L-arginine catabolic process (8)
Aspect: biological process
Evidence codes: IBA biological aspect of ancestor; IEA electronic annotation; ISO sequence orthology; ISS sequence or structural similarity

Genes annotated directly (6):
- Slc39a8 (solute carrier family 39 member 8): acts upstream of, ISS; ISO
- Arg2 (arginase 2): involved in, IEA; IBA
- Arg1 (arginase 1): involved in, IEA; IBA
- Asl (argininosuccinate lyase): involved in, ISO
- Ddah1 (dimethylarginine dimethylaminohydrolase 1): involved in, IBA
- Fh (fumarate hydratase): involved in, IEA; ISO

Further genes annotated to more specific terms (9):
Oat, Otc, Padi3, Agmat, Nos1, Nos2, Ass1, Nos3, Nags
